Organism: Caenorhabditis elegans
Source: Alliance of Genome Resources disease annotations
Evidence codes: IEA electronic annotation

Associated genes (4):
- jun-1 (BZIP domain-containing protein;Transcription factor jun-1): marker via orthology, IEA based on JUN (Hsa), JUNB (Hsa)
- gst-23 (Glutathione S-transferase): implicated via orthology, IEA based on GSTM1 (Hsa)
- gst-10 (Glutathione S-transferase P 10;glutathione transferase): implicated via orthology, IEA based on GSTM1 (Hsa)
- sdn-1 (Syndecan;putative syndecan): marker via orthology, IEA based on SDC1 (Hsa)

Disease: Hodgkin's lymphoma
A lymphoma that is marked by the presence of a type of cell called the Reed-Sternberg cell.
Identifier: DOID:8567
Synonyms: CHL; HL; Hodgkin's disease; Hodgkin's sarcoma; Hodgkin disease; Hodgkin lymphoma
Parent terms: is a lymphoma
